Dlx6 (distal-less homeobox 6)
Mus musculus, DoRothEA, low-confidence levels D and E

Confidence scale: A (highest, curated) to E (lowest, predicted from motifs or co-expression)

Confidence E, positive mode of regulation (432):
Svs3a Prdm4 Serpinb7 Esyt2 Csad Bltp1 Cpne1 Ppp2r2b Sfmbt1 Cstdc2 Foxd3 Asb3 Cfap61 Nf2 Hspb6 Jmjd1c Foxp2 Prpf4b Gsdmc4 Lpar6 Enox1 Ttyh1 Nf1 S100b Tead1
Ppp3cc Ppfia3 Ensa Nav2 Dnaaf9 Wdr35 Dcaf1 Tmem106a Pgr Ubr2 Nkx3-1 Myo3a Ngb Tnrc18 Naaladl2 Gbp2b Pou3f4 Pgap3 Gpm6b Slc22a14 Npy1r Btbd10 C1s1 Klhdc8b Ifrd1
Kcnj8 Mon1b Gpr179 Abi2 Dmd Clpb Esrrg Eps15l1 Csmd3 Tdrkh Nat1 Plp1 Otulinl Ctxn3 Nek1 Dph5 Patj Tmem205 Cst9 Rbm17 Dctn4 Ank3 Cep152 Gabra4 N4bp2
Ms4a1 Nol11 Ttc39c Lrrc17 Krtap11-1 Prmt1 Onecut1 Rasgrf1 Ccdc159 Tesk2 Trim26 Nkpd1 Apol10b Atoh1 Fam240a Armcx1 Prkar1b Tmigd1 Cwc15 Gsdmc Cul1 Ms4a5 Map6d1 Dlx5 Retsat
Zfp638 Slc24a2 Rimklb Ctnna2 Parvb Clip4 Ppbp Apol9a Smco3 Lpin2 Krt23 Spef2 Cntd1 Supt3 Mx1 Opn4 Eif3a Chkb Sox30 Bcl7c Unc5cl Urgcp Trim50 Fbxo7 Adam30
Ace Aadacl2 Tgfbr1 Isyna1 Tusc3 Mos Tgif1 Ndufs2 Socs6 Syde1 Foxr1 Xbp1 Prpf39 Clcn4 Ndufv3 Dctpp1 Syt10 Cntnap2 Ren1 Plce1 Abcg1 Dusp21 St18 Gmip Plekha5
Gkn2 Coa3 Dlx1 Cxcr4 Pde4d Pi4k2a Mmp14 Spmip4 Or4k15 Rbm4 Hnrnpk Wdpcp Tnip1 P2rx7 Lpp Nr2c1 Slx4ip Rasgef1c Igsf21 Lrrcc1 Ogdhl Rhbdl2 Trip12 Senp6 Dhx30
Mcf2 Or5k1b Scart1 Vps16 Krt72 Tmem59 Pou6f2 Mtss2 Diablo Mchr1 Pak6 Bcar3 BC049352 Gtf3a Ikzf4 Dhx32 Fam107b Syne2 Cxcl13 L3mbtl2 Krt2 Fam43a Ano3 Cntnap3 Cplx2
Glb1l Ar Plb1 Lrrc46 Pomgnt1 Cmklr2 D7Ertd443e Nat3 Ddhd2 Kif17 Zfy1 Polr3k Fgf17 Stim2 Cldn3 Apol11a Prkn Gata4 Rusc2 Pcdhga12 Dcaf4 Wfdc9 Cdc5l Herc4 Nucks1
Ankrd54 Serpind1 Pggt1b Ptprq Mkks Babam1 Svs3b Sec31b Tmem44 Usp2 Atp6ap1l Pak4 Hmcn2 Nubpl Apol10a Gbp2 Stk33 Cdca2 Snx13 Egf Rprd1a Celf3 Ctps1 Ivns1abp Col11a2
Srcin1 Dmrt3 Ambp Ahcyl1 Tmem74b Hoxb8 Gsdmc3 Rfx3 Phtf2 Or5m10 Scaper Spata6l Hinfp Gsdmc2 Trim39 Dusp26 Ccdc171 Zc3h7a Btbd3 Wnt5b Cdk5rap2 Phldb2 Grik3 Kdm1b Tenm4
Dctn2 Spag9 Gap43 Rbfox1 Nanp Rgl1 Slc26a6 Akap9 Abitram Dedd Plekhs1 Sclt1 Rev1 Tnfaip8l1 Slc25a27 Uncx Spaca5 Baz1a Yars2 Cenpi Kcnk1 Nxt2 Mrtfa Cpm Dgcr6
Siral2 Nrg3 Ccdc174 Lmo7 Foxa1 Cap2 Braf Thap4 Or4k15b Or4n4 Tbk1 Timm13 Rapgef4 Lyrm7 Plekhg3 Lhfpl4 Or5m10b Bcat2 Tmem129 Gstcd Ell3 Proser3 Rufy1 Ddx11 Adamts9
Prrt3 Camta1 Dusp18 Ccdc3 9130008F23Rik Adtrp Arhgap6 Tpbg Net1 Gas7 Ap4b1 Spice1 Gabrg3 Cytl1 Ido2 Ankrd28 Gmnn Tspan13 Col4a5 Egflam Olfml3 Npy5r Ank2 Pxn Cep170
Marchf7 Tpt1 Amigo2 C1s2 Mcub Tmod2 Or4n4b Thoc5 Slc17a7 Fam20a Ccl6 Rufy3 Arhgef7 Polr2f Maob Plcb4 Nat2 Mx2 Slc44a1 Fat3 Sfi1 Brwd3 Or5k1 Tbc1d32 Stk3
D630039A03Rik Cldn2 Mpped2 Trdn Ccl9 Tap2 Zcwpw1 Apol9b Atp2c1 Pak3 Ptk2 Papolg Septin10 Gjb6 Saxo1 Nin Nipa1 Rims2 Chit1 Eng Haus8 Lztr1 Nudcd1 Slc5a7 Kctd4
Uchl1 Oxgr1 Pde7a Pdpk1 Csgalnact1 Ranbp9 Smarce1 Itgam Krt24 Zfp322a Semg1 Mfsd1 Il10rb Riok1 F3 Emb En1 Or4k15c Polr2b Tmem191 Zfy2 Rras2 Apol11b Cd300lg Clasp2
Zdhhc5 Sycp2l Ltbp4 Fbxo4 Nrxn1 Or51s1 Supv3l1
